sulforaphane
Homo sapiens, Harmonizome dataset GeneRIF Biological Term Annotations

Set type: biological term
Association: gene-biological term associations from literature-supported statements describing functions of genes
Measurement: association by literature curation

Genes (22):
- ABCC1 (ATP binding cassette subfamily C member 1 (ABCC1 blood group))
- AHR (aryl hydrocarbon receptor)
- CASP3 (caspase 3)
- CCL2 (C-C motif chemokine ligand 2)
- CXCL8 (C-X-C motif chemokine ligand 8)
- CYP1A1 (cytochrome P450 family 1 subfamily A member 1)
- GPX2 (glutathione peroxidase 2)
- GSTP1 (glutathione S-transferase pi 1)
- HMOX1 (heme oxygenase 1)
- HSP90AA1 (heat shock protein 90 alpha family class A member 1)
- HTR1A (5-hydroxytryptamine receptor 1A)
- HTR2C (5-hydroxytryptamine receptor 2C)
- HTR3A (5-hydroxytryptamine receptor 3A)
- LIPG (lipase G, endothelial type)
- NFE2L2 (NFE2 like bZIP transcription factor 2)
- NFKB1 (nuclear factor kappa B subunit 1)
- NOS2 (nitric oxide synthase 2)
- NR1I2 (nuclear receptor subfamily 1 group I member 2)
- PFKFB4 (6-phosphofructo-2-kinase/fructose-2,6-biphosphatase 4)
- PTGS2 (prostaglandin-endoperoxide synthase 2)
- TNFRSF10B (TNF receptor superfamily member 10b)
- UGT1A1 (UDP glucuronosyltransferase family 1 member A1)
